# ZHX3 (zinc fingers and homeoboxes 3)

Organism: Homo sapiens
Source: ChEA3, Enrichr query co-occurrence library
Content: the 300 genes that most often appear with the factor in gene lists submitted for enrichment analysis

Co-occurring genes (298):
NCOA3, PXDN, LRIG1, NFIA, CTDSP2, BHLHE40, DDR2, SERPINB8, HHAT, AHNAK, CHD6, TGFBR3, DPYSL2, PIK3R1, TNS1, DLEC1, LPP, PRNP, EGR1, PRKCSH, POLR1G, ZBTB20, EGFR, ARID5B, ITM2C,
HOOK2, NFIX, TRAF3, NFIB, FOXO3, PLPP3, ZCCHC24, PIGU, ABCA1, PDPK1, ZMIZ1, FKBP5, TNS3, NAV1, GSN, KLF9, FLNB, CD44, JUN, SMAD3, LAMC1, ATXN1, MRTFA, IGF1R, IL6ST,
FOXO1, NOTCH2, MGLL, AURKB, NRP1, DNPEP, ATP2B4, MXD4, TIMP3, MYO10, PRKCA, FGFR1, TXNIP, SH3PXD2A, FOSL2, TEAD1, ZFHX3, NCOR2, NAV2, NFIC, RXRA, AKAP13, NR3C1, IRS2, NDRG1,
COL4A1, EPAS1, ZBTB16, PCDHB16, SGK1, FN1, KLF13, SORBS1, STARD13, SASH1, ITPR2, MACF1, BCL6, CELSR1, PLXNA2, PTP4A3, THBS1, DDIT4, C1D, TRIO, SMARCA2, SYNE1, TRPS1, MAFB, SORT1,
PALLD, FOS, TNRC6B, DST, ASPH, TGFBR2, SOX9, KIF1B, TSC22D3, MEF2C, MYH9, FAT1, CREB3L2, BTG2, RGL1, MBNL1, CDKN1A, MEIS2, HECA, PTCH1, TACC1, HOOK1, MTSS1, SPTBN1, PDE4DIP,
RUNX1, BMPR2, FBN1, LTBP1, PBX1, NRIP1, OSER1, ABLIM1, FYN, MYLK, PLCG1, AFF1, DUSP12, ANK2, RORA, KLF4, HIPK2, GLUL, PSD3, MAST4, SMIM29, ADCY9, FANCA, WNK1, RHOB,
ECE1, RERE, ZFP36L1, DOCK9, PLEC, TCF7L2, IRS1, KMT2C, SSH2, ZEB1, RIN2, LIFR, FZD9, TANC2, HEG1, ABHD2, ANK3, ENC1, FOXN3, ADD3, NOTCH1, CHD9, ADAMTS1, ACACB, PLK2,
SESN1, VCAN, KLF12, COBLL1, APBB2, HIVEP2, MICAL2, IGF2R, PMEPA1, AGAP1, SDC4, LIMCH1, ACSL1, MT2A, SPARC, MAP4K4, CCND1, VEGFA, EMP1, KLF6, LPIN1, VIM, CSF1, FADS1, NTRK2,
ITSN1, ZFP36L2, ZEB2, LPAR1, ASAP1, CPEB4, AKT3, ERRFI1, FNDC3B, CCND2, IGFBP5, ID1, TGM2, FSTL1, MEF2D, CDK6, COL4A2, MTUS1, TPM1, MAP1B, ITPR1, EPHA4, TANC1, PDGFRA, SYNPO,
BCAR3, SERPINE2, PKN1, UTRN, GJA1, KCNMA1, TNS2, ZMYND8, DDAH1, HTRA1, RHOBTB3, TGFB2, ZMAT3, LIMA1, PFKFB3, FZD4, PTPN14, NFAT5, TLN2, IGFBP3, SAMD4A, ARHGAP31, CITED2, TGFBI, TRAM2,
PITRM1, TNC, HIP1, CTDSPL, COL5A1, TRIM2, CALD1, CDH2, PLPPR3, ITPKB, THRA, CEMIP2, CXCL10, FOXP1, ARHGEF12, CAV1, PRKCE, FEM1C, SETBP1, PLEKHA6, PRSS23, GNPDA1, ID3, SLC6A6, ID2,
MBNL2, SVIL, BCL2, FRY, JADE2, DEPTOR, ENAH, CUX1, LYST, SEMA5A, SRGAP1, FRMD6, LMO7, CADM1, MSRB3, PDLIM5, ANTXR2, NR2F2, ETS1, ANXA2, NEDD9, NEDD4L, PAPSS2
